Organism: Homo sapiens
Source: Probes & Drugs

Targets (5):
- AMPC: biochemical pActivity 5.1
- RXFP1 (relaxin family peptide receptor 1): biochemical pActivity 4.4
- RAB9A (RAB9A, member RAS oncogene family): biochemical pActivity 5.85
- RORC (RAR related orphan receptor C): biochemical pActivity 5.0
- NPC1 (NPC intracellular cholesterol transporter 1): biochemical pActivity 5.6

Compound: PD230444
